Organism: Homo sapiens
Source: Enrichr library Rummagene signatures
Set type: gene sets mined from supplementary tables of open-access papers
Resource: https://rummagene.com/

Labelled up (1972):
AFF4, RHBDL2, RYR3, VAMP1, FAM135B, NRXN1, DIPK1B, RPL4, PAPLN, RABEP1, LGALS8, MYH9, ZMYM2, TUBB1, ZEB1, PTCH1, LRSAM1, TTN, FBLN1, BCL11B, RRAS2, XPR1, HMX3, SLC38A12, KIF3B,
DGCR2, CDK4, KCNH7, C2CD2, TMEM106B, SIPA1L1, RIPOR2, HOXB3, DIP2A, KLF5, PPM1K, SEMA6B, CHPF, AMBRA1, FAM78A, ANO8, SMG1, EIF2AK3, PDZD2, CLDN4, THBS1, PPP2R3A, VPS8, CAMSAP1, ARHGEF3,
SPEG, RPL13, TMCO4, RTEL1, TRPS1, VPS13C, AP3B2, FBXO3, PIP5K1A, PSG6, EPS8L3, LGALS1, GRIA3, ZNF532, NWD2, PPM1E, MX2, LIFR, CD109, CFAP99, ZBTB34, HPD, GRK1, TERT, THSD4,
DENND4B, APBA2, CDK14, HECTD1, BTBD2, ACSBG2, SULF2, TUBA1A, GPR37, SRP68, TRIM3, KIAA0930, ATP8B4, CEP290, OBSCN, RPL13A, NAV2, FHIP2A, DHTKD1, WNT3A, GRK3, ACACA, CEP170B, DLX3, INPP5E,
MAG, NME1-NME2, ZDHHC5, EHD2, KDM5A, CSPG4, AP1M2, ANKRD13A, SCIN, SLC12A4, LIX1, AHR, GAN, ITSN2, PHF8, ELOVL1, TMEM120B, IGDCC3, ESRP2, GMPR, LRP2, ERBIN, TNMD, RPS17, TMOD1,
GALNT2, TRARG1, DNM1, TKT, ELMO3, ATP2B2, SLCO3A1, BLM, H6PD, ATP2A1, SP9, MYT1, SNX29, MTMR9, TENM1, BCAR3, FAM13C, PTPRN, DISP1, RPS3, DOCK9, PRKG1, KCTD17, CFAP251, HAPLN1,
DTX3, ANKRD6, TMPRSS4, ARHGAP42, VIPR2, IBTK, REV1, CDH26, ADAMTS9, SLC1A2, KIAA0319L, RBM10, UHMK1, CTNNAL1, MPP7, APBB2, EXOC4, ACTR3, SYNE3, PCSK1, TGFBR3, ZNF281, KIF13A, UBR4, COL7A1,
AMT, CNNM3, TBC1D8B, MRC2, DPYD, PLEKHA7, THBS3, NME2, ARHGAP44, IRS2, FAM149B1, CDK6, KCNC1, ITIH5, TASOR, CTNND1, ITGB8, H4C13, CHPF2, SLC24A5, NKX2-2, SPRED2, PSG4, BZW2, DLC1,
SCAF8, SLF1, PITX2, ZNF711, DIPK1C, RPS7, ZMYND8, TULP4, ST14, KLF13, CDR2, MOB2, TIAM2, KIF1A, LATS2, MSANTD4, INTS5, ARHGAP32, SLC71A2, OBSL1, TSPAN17, CAPN5, DOCK8, ARFGEF2, NCOA7,
SEZ6L2, ADRA2B, LY75, GDPD2, FEZ1, CHRNB2, MYO6, ARHGEF38, CHD8, CASKIN2, ADSS1, FAM117A, PHKA2, NCAM2, DDR2, MEGF8, ATP10A, PRKRA, ARL5B, CFAP57, H3C13, ZNF451, PAPPA2, CAPN3, MIF4GD,
TAOK1, MROH1, ACVR2A, MBNL1, TBC1D12, SNX19, BICD2, PDE4DIP, MICALL1, USP49, TCF7L2, CASZ1, NAPB, SEC24D, ARMC1, DMTF1, WDR91, SEMA3A, IPO13, EIF3F, ATR, LCAT, NR6A1, DSEL, STX1B,
MYOT, GNPAT, SV2A, PTPN5, TSPAN7, KCNQ3, WNT2B, FUBP1, DNTTIP1, MAP3K12, DIRAS1, FBXO22, L3MBTL1, TRIM37, LAS1L, CNKSR3, SRPK2, KERA, XYLT1, NXF1, P4HB, METTL22, KAT2A, CAMK2D, ILDR1,
KDSR, JAG1, ZNF407, WWTR1, SCARA5, SNCAIP, SYTL1, PRRG1, LONRF2, ZDHHC17, CADPS, LAMC1, PNPLA7, RPS25, PKD2L1, STX16, BIRC6, MMP15, UBR5, CA5B, CUEDC1, H4C6, NRBP2, NBEAL1, LRP1B,
ITGA1, TEP1, PCBP4, ADCY9, GGT5, DOCK11, DOCK4, PPP3CA, PSG8, FRS2, SRF, WNT9A, INPP5F, PARP4, FGD4, LINGO1, FMNL2, ZZZ3, PHF24, MAN1B1, FER1L6, STMN3, RBM15, PADI2, PLEKHH1,
CNOT1, GALNT12, LAMA5, SMPD4, EPB41L3, SLIT1, TONSL, ADGRG6, PHLDB1, SIPA1L2, DNAJC6, ARSJ, SSTR5, CTSO, GDF7, BACH2, CACNG4, ANKFN1, AFAP1, KIT, RPL7, VKORC1, CNOT6L, CLCN5, C1QTNF6,
MMP24, NRIP2, PAPSS1, PDE3B, ZNRF3, VWA8, CACNA1B, ADNP, PLEKHO1, WDR35, RPGRIP1L, TJP2, RNF217, TPP2, PALS1, TMOD2, KCNN2, BBS4, PDS5B, PTX3, KIRREL1, RBM27, SLC16A6, PIK3C2B, WDFY3,
COL5A2, MADD, BRSK2, NABP2, ABCC1, SPTBN1, FAM199X, DOC2B, SPG11, ENO2, JAG2, GANC, COL11A2, DNMBP, NCAM1, TUBA3D, ASXL2, SPAG16, TMEM62, LRRFIP1, BRD1, SLC60A2, PLEKHG4, NOS1, ITGA10,
ADA, RAPGEF3, ASAP2, SNAP91, RAVER2, PLA2G4A, TMEM178B, NHS, APC2, ENTPD3, PTPN9, PLCH1, KCNQ5, ELMOD3, IGF2R, ADGRA2, HELB, TRIP11, ZBTB22, RUFY1, YES1, COL4A6, ANKRD52, CDYL, CEP350,
ZNF536, ARMC2, PDGFRA, EEF1G, SLC6A4, ELMOD1, SPSB3, STRN, INSR, RAPGEF2, KRT8, RACK1, VCL, AGBL1, JDP2, C2CD3, VAMP2, HES6, P2RY6, NUDT4, DPY19L3, KIF20B, PAM, UGGT1, INTS6L,
CAMKK1, VPS13D, ABL1, WDFY4, KCNA2, CSMD3, RBL2, TOP2B, SRC, EGFR, LARGE1, KMT2C, SLC25A37, MED13, JPH2, GIPC1, NPNT, INTS1, SNF8, DENND3, KIAA1549, PDK1, BRPF3, CASD1, CHD9,
HSPG2, WDR90, MFN2, ADAM23, CPEB4, POU4F1, SYP, PLD2, ADAMTS10, ARFGEF3, PRDM15, MLLT1, KATNIP, CASTOR1, CEP152, RPS9, RPS6KA3, ANK1, NALCN, SCML4, TENM3, KBTBD11, SCG2, ABCA3, TUBA3C,
SP7, H4C14, PCIF1, DLK2, MYOCD, ITSN1, RGS12, SPOCK2, HUWE1, ITGB6, CTCF, LMLN, PLPBP, ASIC1, FBXW5, ENSA, CEMIP, ADAMTS6, SLC16A4, WNT7A, SOCS6, SAMD10, SNAP29, GPCPD1, FHIP1A,
VIM, DOCK5, MAPK13, SDK1, HAPLN3, NCKAP1, KCNK6, MAP3K15, RUVBL2, USF2, PCDH17, SNCG, ACCS, DOT1L, AARS1, CERS4, NKX6-1, OSBPL11, DENND5B, ALDH1L1, H4C8, WHRN, FNBP1, TCF3, TMEM116,
PHKB, ARNT2, UBP1, LNX1, PHF12, YWHAE, ABCC8, HOOK2, CLOCK, SPTBN5, COL1A1, CD209, CYTH2, NOTCH1, DMWD, SLC1A1, DAG1, POLN, EZR, KCNJ11, ADCY6, GANAB, HDHD5, ARFIP2, SYT9,
LONP2, BNIPL, SORCS2, RAB31, FSTL5, OGN, RPL11, HEATR5A, NF1, ZFYVE16, NOD1, PLPP3, ZBTB7A, INTS4, TOP3A, ADAMTS17, PATJ, TP73, TTBK1, ORAI2, IVNS1ABP, ARHGAP5, TBC1D2B, LIG4, CKMT1B,
AHNAK, CERK, EMSY, TMBIM1, ZFYVE26, THRB, VCPIP1, PIK3R1, RFX7, KBTBD7, ACOX3, CYB5R4, TLL1, FYCO1, UBXN2A, ADAMTS5, MYO5A, CXADR, UBR2, SEMA3B, OCM, ZFX, INPP4A, PCLO, NRDE2,
TTC3, CNTN2, APLP1, BNIP3, RARG, TCF19, FECH, H4C5, SYT4, LRP11, SLC7A14, PDE6B, KDM4C, SEC23A, COL6A2, CPA6, PLA2R1, PRLR, VPS50, LRP8, VGLL3, MYO18A, ASCC3, ARHGEF17, CILP,
KIF15, MCM3AP, SNX29P2, GRIN2A, DHX8, FAR1, LMF2, FREM1, SOX10, WWC1, SCN1B, TRIO, MTOR, FRAS1, CADM1, ISL2, LAMB1, CSMD2, FZD10, XPO4, TECPR2, LMTK1, ANXA6, CABCOCO1, CHD1L,
GNAI3, PSG3, MTMR4, ATP8B1, CKM, EHMT2, PLCD3, MYO19, ADAMTSL2, MAGI1, MAPK8IP3, TAF1, CEP89, FAT4, INPPL1, SUOX, NCBP3, ADAP1, BNIP2, LRAT, H4C3, KIF1B, CLCN4, TFAP2C, BEND5,
RPS6KA5, SNED1, AASS, PABPC4, ATF6B, LARP1, GIT1, SCN2A, NAV3, STRN3, PLEC, KDM4A, TSC2, ADPGK, UBA52, GBA1, LRCH1, PBX3, ZDHHC7, USP13, CMKLR2, KRT84, DAPK3, SINHCAF, CKMT1A,
DLEC1, TPI1, LUM, PEX6, RNF144A, RXRB, SLC4A1AP, CYTH1, PPP4R1, NPHP3, ABTB1, TRIM9, AGO2, ISM2, BIN3, LDLR, CAPN7, PTK2, AKAP6, CYLD, CABIN1, ACACB, PAMR1, C3, ST13,
MAN2C1, TRPC1, ARHGAP21, PDE4A, ABCD1, TARBP1, DOK4, GPRC5B, FARP2, SNCB, CACNB2, ADRB1, CACNA1H, GAL3ST4, ABCC10, NBEAL2, ACE, MYBPH, CAVIN1, TRRAP, RCE1, PLEKHM1, PRDM10, SLC45A4, ANKMY1,
FNIP1, CCDC141, CRB1, B3GNT7, PPP3R1, FAM110D, CACHD1, INO80B, RUNDC3A, FLII, FSD1L, ARSI, FSD1, GIGYF1, RAB3GAP2, ZZEF1, SYN2, PHYKPL, IRAG1, FILIP1, ABLIM2, TOP1, ASB1, H3C15, MICAL3,
FYN, SEC62, TNIK, SERPINI1, EXTL3, MDN1, DNAAF9, RALGAPB, CAMSAP3, HMCN1, TRPV4, ADGRA1, TMEM200A, KBTBD3, SLC7A8, CEACAM7, TTI1, EGF, FJX1, RUSC2, ZBTB44, ASPA, STRIP2, VANGL2, SACK1H,
MAP3K1, KLHL41, HEATR5B, OTUD7B, OTOA, SZT2, POMGNT1, FAM161A, EEIG2, MKS1, SUPT6H, SYN1, YDJC, NOVA1, THSD7A, SRGAP3, CIT, CC2D2A, BLTP1, FHIP1B, STX5, FBXO10, RICTOR, CDH1, ITM2C,
TUBA1B, SEMA3G, SACS, SLC6A2, GREB1, APLP2, IFFO2, DHX9, PRKDC, IP6K1, AGTPBP1, COL14A1, ITPKB, PATZ1, PBRM1, CDH7, TBC1D9, CPD, LINC02210-CRHR1, GBA2, ATP9B, NDRG2, TRAPPC8, SFXN3, ANKS3,
USP40, AXIN2, GCN1, ATP7A, LRRC8C, SLC7A3, LTBP3, MYO10, PANX1, MYO7A, RAI2, ADAM22, PKN2, NCOA2, FSTL1, DBNL, FHDC1, OSBPL6, LEPR, TRIP12, MAPK8IP2, RPL14, SLC6A9, DSC1, RAP1GAP,
PDGFRB, MAML3, ARHGEF6, USP11, HPSE, AGRN, PLCXD1, H4C15, RALGAPA1, SEMA6D, SRGAP1, OCM2, SPINT1, WDR53, SHC2, EXOC5, MEGF6, NHERF2, ADARB1, FAN1, WNT9B, KIF5A, CEP104, ANK3, C6,
FKRP, CCDC3, SLC25A23, MIGA2, ARHGEF28, HOXC4, DPY19L1, OLFML2B, LRRCC1, FRYL, GXYLT2, DLL1, USP6, DSP, ABCB6, RPSA2, CADM4, B4GALT4, DRD4, TMEM168, PARD6B, DOCK10, EDAR, HEATR1, NLGN4X,
TRAPPC12, ARID3A, NFIC, PCDH1, ADCY3, TMEM67, ATP11A, DDIT4, CELSR1, GDAP1L1, ROBO3, CUX2, SLC6A13, SCN8A, FRMD4B, ARID1A, ATM, SP8, RCOR3, DNAH6, ALDH1L2, B3GALT6, FRMD4A, PRDM12, RHOBTB1,
APPL2, SYNDIG1, POLL, PLD3, GATA5, MTMR7, CHL1, CDH8, RNF169, FAM20A, POLRMT, RPL7A, ECE1, TIAL1, RANBP2, NSF, CERCAM, PCDH12, TMEM198, ENC1, PTPRU, SPATA18, KCNG3, MYOF, ZFYVE1,
PPP1CA, QSOX2, CACNA2D1, ECRG4, SSH1, TNC, LY75-CD302, H4C4, PROX1, H4C2, OGT, SAMD4A, BICD1, RPL5, ARMC3, ARHGEF18, SLITRK6, STAG2, CADM2, FGF13, VPS13A, PTPN4, TMPRSS9, ITGB3, B4GALNT4,
RPS6, DMRT2, ABCC4, FZD4, KIRREL3, POGZ, EGR3, H4C9, ERC1, RETREG2, CABLES1, SCG3, RAD54L2, NBAS, PNPLA6, NDST1, PLEK2, OSBPL2, DHX57, MCTP1, POLQ, CPB1, JPH1, CNTN4, TMUB2,
CORO2B, ZNF618, RET, RNF167, LRP5, CTNNA2, CNTNAP5, PDE3A, CKAP5, ZSWIM8, LRRK2, YTHDC1, WNT10A, SYNE1, USP32, FRY, FGF18, ARL14, GAPVD1, ERCC6, KANK1, WDR31, GRM4, SPIN1, IPO8,
TMEM184C, SNAP25, H4C12, TP63, AMPD1, SNX21, TNS2, ANKRD50, RAPGEF5, AGL, CNR1, NTN4, NPAS3, SLC12A7, SHISA4, KCNH5, KRTCAP3, GOLGA3, EIF2AK2, KBTBD12, PLXNA4, TPT1, FGFR2, PHKA1, DTNA,
RAB3A, CLCN2, COL11A1, ENTREP3, EN1, RHPN2, NLRC5, RPL24, EHD3, STAT6, LMX1B, ULK2, NPR1, PPP6R2, DMXL1, DAAM1, VPS54, RUBCN, SLC35F3, PREX1, STK3, PALM2AKAP2, RHCG, LZTS1, CCNY,
TWSG1, ESRRG, SHKBP1, ANKFY1, DYNC1I1, CLSTN3, TNRC6B, MYRF, FN1, NACC1, FBXW7, TMCC2, RFLNB, PKD1, CHDH, HGSNAT, PID1, TMEM82, NEXMIF, TMEM259, ADAMTSL3, WNT3, AKAP11, PPP1R9B, LAMB2,
ADGRV1, RSU1, SPEF2, NOTCH2, IFT172, VSNL1, SLC20A2, CACNA1G, ZNF800, GOT1, LCA5, SAMD14, MUC5AC, PSG9, GABRR1, ARHGAP35, PLD1, CSF1R, EFCAB14, CROCC, TANC1, LAMA1, GATM, SST, FBXO33,
CTDSPL2, WASF1, MAPK6, ZBTB37, PAX3, LIMK2, RPLP0, MYL4, USP48, DENND4C, USP7, RIPK1, CUBN, EHD1, HHATL, FANCD2, ROCK1, GLDN, CCM2, WNT6, MATCAP1, DYRK4, ATP2B3, CRHR1, TMEM94,
CACNB3, MYLK4, COLGALT2, HAS3, ATRNL1, ARHGAP12, PCDH20, KLHL31, PHLDB2, KDM5C, B4GALNT1, SREBF1, NEK1, TPT1P8, JAK2, ANXA2P2, NLGN4Y, OGA, DLG3, GOLM2, P4HTM, POLH, IGSF9, GFAP, HERC3,
RAD23B, PROM1, SNAP47, UNKL, PIKFYVE, IGSF3, GIGYF2, SLC19A1, FGD1, WNT5A, CDH6, FLRT2, CTTNBP2, WNT5B, EPG5, NRXN2, XYLT2, ARHGEF19, MYLK, ALS2, KCNK1, KLHL3, THBS2, NR2C2, KCNB2,
NFKBIL1, SEC31B, SLC44A1, GPR19, ANKRD44, HDLBP, NLGN3, STARD13, TBC1D2, RD3, TMEM101, WDR81, PPFIA3, ADAMTS2, IPPK, ALDH4A1, MPZL1, USP24, IGSF9B, H3C14, RBSN, PRCC, SLC2A14, SLMAP, TBC1D31,
KNTC1, MUL1, NCOA3, AASDH, VWA5B2, SSH3, SGMS2, RHBG, SACK1B, RALY, RHOT2, ADAM17, CLCN3, TRAPPC9, FBXO30, SIN3B, DOCK7, SMOC1, CAMTA1, ESYT3, PLCB3, FOXRED2, IGFBP3, GABBR2, ZFAT,
CYP11B1, CLSTN2, NUP98, ELAVL4, PSD, CFTR, PTPN13, RHPN2P1, ADCY5, PELI2, SMURF2, P2RX5, LRP1, PACSIN1, CHFR, SPINT2, DKK2, COL6A6, CPLANE1, CCN6, EHBP1, HSD11B2, AMD1, REV3L, JMJD6,
ST13P5, NSMAF, PSD2, KIDINS220, RHAG, GPM6A, GNAZ, TTC21B, OCLN, NRP2, SALL4, HIP1, MBTD1, NBR1, SCAP, FAT1, CXXC5, SLIT3, MYO1C, PLXNA3, SIPA1L3, RPL31, SEMA6A, ZNF142, GAL3ST1,
TRMT44, PFKL, VIRMA, TBX4, PREX2, PLEKHG3, EPHA4, VGLL4, TFAP2A, KDM5B, WDR62, CHD1, CHD6, PLXDC2, SLITRK1, AQP3, CLSTN1, IDE, GRIA1, ARHGEF10, ABCC9, NELL2, RAB30, FGFR1, SFXN1,
ACHE, GRAMD1B, PDGFC, DENND5A, CCDC88C, EXT1, TBC1D30, HDAC6, PRSS12, SKIC3, DCTN1, IGF2BP1, CEACAM1, SARDH, FBXW8, TIAM1, LAMC3, EPHB3, ECM2, RECQL4, ALX4, MPP2, SLC8A3, PLXNB1, PACS2,
NEURL4, APPL1, PPM1B, MET, CNKSR1, PLXNB3, MTMR10, L3MBTL3, NFASC, UVRAG, NBN, MAST3, NTRK3, SOCS4, ERBB2, KIF16B, SETD2, MAP3K13, DDX6, TRIM32, MERTK, GREB1L, SRL, RHBDL1, CEACAM5,
CACNA1C, CLDN7, EP400, MAP3K3, ITGB1, PIEZO1, GATAD2B, KDF1, YIF1B, EML5, KCNA3, AMIGO1, CYP26C1, DNAH2, USP25, ADSS2, CLDN1, CACNA1D, FERMT1, HECW2, TBX3, H4C11, DAPK2, PRPH, BRWD1,
MAN2B1, PRPF8, MYOM2, SVIL, TLN2, KIF19, SLC41A1, RNF215, EEF2, WDR11, CH25H, ABHD10, SMARCAD1, IKBKB, TYK2, SCRIB, YKT6, SNRK, ESPN, BTAF1, ETNK2, HERC2, RFX4, OTUD7A, CSF3R,
KANK2, RANBP10, ZNF513, PLCG1, ATP8A2, SPAG9, SETDB1, CCDC102A, DYNC1H1, SYNM, ATG14, BCOR, B4GALT5, GUCY1B1, PLEKHA8P1, MGAT4A, OSBP, TPR, PIK3C2A, L1CAM, F2RL1, DACT1, PPL, KLC1, SGCB,
GRHL2, SLC34A2, DSCAM, SHPRH, PDE4D, IGF2BP2, KATNAL1, LPIN1, DNAH3, SLC8A1, EFHC2, LRCH3, TAX1BP1, SLC23A2, PLPPR1, PLAT, SLC4A11, HACE1, PPFIBP2, ARHGEF11, SMPX, ZFYVE9, ZNF608, RASGRF2, CHD4,
ZRANB1, DVL3, DUSP16, ROBO1, RPS6KA4, BLTP3A, GDPD5, AACS, UTP20, RPS18, PYCR3, VIT, PIK3R4, ARHGAP23, JUND, TEX2, RPL27, SYNPO2L, ZDHHC12, EPPK1, CKMT2, WFIKKN2, INTU, ZNF319, KCNC4,
CYP11B2, MX1, KRT17, CDK19, ASPM, RPL12, MLEC, TNKS, NKD2, KCNJ10, UBASH3B, FGF7, RALB, ARAP3, VWA2, RPS24, ABCA1, SCD, FGFR4, VOPP1, GCH1, SEMA3D, HIP1R, PTPRF, EEF2K,
MT-ND3, DNAH12, TM9SF1, PCYT1A, SHTN1, DTX2, CYP7B1, MAPKAP1, CDC42BPA, SHPK, ST13P4, PLEKHA8, TP53BP2, DNAJB9, KIF21A, MYO9B, PTPRZ1, PCM1, SHANK2, CLDN19, GTF2IRD1, SEC31A, ISLR2, CCKAR, EIF3C,
WRN, PEAK1, PLPPR5, MAL2, YOD1, TBX20, MAP3K4, COL2A1, H3C2, CPXM2, ANXA1, LRIG1, HECTD4, MAP2K7, RGS6, RGS7, GPR63, AKAP10, OSBPL5, LRRC38, ACTN2, SEMA4G, FBXL20, H4C16, NGEF,
GRIP1, GFPT2, SPSB1, TMEM267, CSAD, KLF4, DAPK1, SLC2A3, RIMS1, B3GNT9, MMP28, FAT3, COL12A1, ITGB4, KIF21B, CSGALNACT2, BEGAIN, LAMA4, PLPP7, ANXA2, SUN1, ESYT1, MYO9A, BRAF, PSG1,
GPD2, CDK16, POLK, RIPOR3, SETD5, IKBKE, RABGAP1, MAN2A2, GPT2, LHX5, ENTREP2, NDRG4, SH2D3C, HTR3A, TLN1, PCDH19, ITGA6, MAPKBP1, PTPRS, LHFPL3, ABCG1, CCDC177, MN1, FITM1, CHST7,
MTCL1, SFXN5, CASQ1, USP9X, CLIP1, MAPK9, OPCML, EMILIN1, FRK, VPS39, NXPE3, PKD2, SPTBN2, WDR26, NHSL1, INTS2, NRIP1, CLASP2, KCNB1, CACNA1S, TBC1D8, KCNJ2, ERCC6L2, PRKCA, KAT6B,
TENM4, SCAPER, ATP1A2, FREM2, PRRC2B, NUP210, BTBD7, FAT2, PCSK2, BOC, KLHL7, EFHD2, PI4KA, DCHS1, AFDN, KLHL17, MB21D2, DMBT1, YME1L1, DDR1, GFPT1, EXOC8, ZMYM4, ACTN1, UGT8,
EFNA5, SVEP1, IL11RA, ARFGEF1, B3GAT1, SEMA3C, LTN1, GPR158, ACTN4, RNPEPL1, CCPG1, MST1R, SRGAP2, TMF1, SOX1, COL4A2, ADAM11, AREL1, CLPX, TMEM38A, SCYL2, ZNF280D, ARMC6, NEGR1, SLC35F1,
ULK1, PXN, CDC5L, ATL1, PSG7, GOLGA2, PDE5A, KIF7, RREB1, NAA25, PTPN3, P2RY1, HTT, TPPP3, ABL2, CORO7, GDPD3, SBF2, PLXNB2, RNF139, NTRK2, APC, RPLP0P6, MYCBP2, KIF1C,
COL4A1, SIRT1, CCNI, ABCD3, SNRNP200, CNN1, CPLX2, TBC1D25, SLC19A2, USP20, DCAF8, RAPGEFL1, DPYSL3, SEMA5B, ROCK2, KIF13B, LRP12, PRUNE1, WT1, CDC42EP3, CLASP1, RSL24D1, SETX, AFTPH, TAF1L,
EPHB2, EPB41L4B, FAM124B, SORL1, FURIN, PITX1, HPS1, PCNX1, WDR17, SYT13, ZNF652, LRP3, KAT2B, RBP4, NME5, FAM114A1, WAPL, CDC50B, ZNF423, PCMTD2, COLGALT1, ITGAV, DYRK3, FER, WASHC4,
BMAL2, MXD1, CEACAM6, ATXN1, PRKD3, SPON1, GAD2, CHST3, BCAM, CPLX1, CDCP1, LHX2, BMP1, ADAMTS12, RPSA, DLX5, SYDE2, MGLL, SLC37A1, ACAN, EPCAM, GRIPAP1, GTPBP2, TPRA1, STMN2,
SRCIN1, CLIP2, MBTPS1, ARHGEF16, SPTAN1, EIF3CL, SHCBP1, MAPK12, NME2P1, DYRK1B, ZEB2, H4C1, UNC5B, VIPR1, LNPEP, HECTD2, COL6A1, CDC42BPB, PHF13, SLC25A1, UACA, IGDCC4, LRRC8D, BRINP1, PAH,
SCAI, SMAP2, GABBR1, DNAJC16, KDM3B, STRN4, DBN1, DRC5, ARHGEF4, PCNX4, ST8SIA5, DIS3L2, SEMA3E, RASGRF1, HECW1, ZNF516, H2AC21, PPP1R9A, CEP162, ITGBL1, TGFB2, BCR, MCF2L, ECPAS, NLK,
TSC1, ITGA2, HOXA13, MED12, DNAH10, F10, IGF1R, GGA3, TBC1D4, L3HYPDH, XRN1, HHIP, UBE3B, GPR17, HDAC10, ADAMTS18, ECT2L, CRTC3, PLEKHH2, AGO1, BCL9, CHN2, GFOD1, HSPA1B, B4GAT1,
TYRO3, PLBD1, JADE2, DDHD1, CPED1, UCP3, ARFGAP1, LARP1B, DNAH7, TMEM185A, EML3, IFFO1, EOGT, MEP1B, METTL25, LURAP1, EGFL6, MDGA2, ARAP2, DGKH, PLXNA2, ELAVL3

Gene set: PMC6078963-41467 2018 5311 MOESM5 ESM.xlsx-48h OE UP Vs ATAC-mgi Database Human Gene
Study: PMC6078963
